GO term: negative regulation of chorionic trophoblast cell proliferation
Species: Rattus norvegicus
Database: Gene Ontology annotations
Description: Any process that stops, prevents or reduces the frequency, rate or extent of chorionic trophoblast cell proliferation.
Identifier: GO:1901383
Synonyms: down regulation of chorionic trophoblast cell proliferation; down-regulation of chorionic trophoblast cell proliferation; downregulation of chorionic trophoblast cell proliferation
Parent terms: is a negative regulation of cell population proliferation; is a regulation of chorionic trophoblast cell proliferation
Regulates: negatively regulates chorionic trophoblast cell proliferation
Aspect: biological process
Evidence codes: IEA electronic annotation; ISO sequence orthology

Genes annotated directly (2):
- Acvr1c (activin A receptor type 1C): involved in, ISO
- Nodal (nodal growth differentiation factor): involved in, IEA; ISO
